Organism: Homo sapiens
Source: miEAA, NPInter mature

microRNAs (12):
- hsa-miR-3161
- hsa-miR-524-3p
- hsa-miR-1269a
- hsa-miR-579-3p
- hsa-miR-513c-5p
- hsa-miR-590-3p
- hsa-miR-655-3p
- hsa-miR-1288-3p
- hsa-miR-3156-5p
- hsa-miR-514b-3p
- hsa-miR-15b-3p
- hsa-miR-520d-3p

microRNA set: SERPINB9
